Organism: Danio rerio
Source: Alliance of Genome Resources disease annotations
Evidence codes: IEA electronic annotation

Associated genes (1):
- fat4 (FAT atypical cadherin 4): implicated via orthology, IEA based on FAT4 (Hsa), ft (Dme)

Disease: Van Maldergem syndrome 2
A Van Malergem syndrome that has material basis in homozygous or compound heterozygous mutation in the FAT4 gene on chromosome 4q28.
Identifier: DOID:0080586
Synonyms: VMLDS2
Parent terms: is a Van Maldergem syndrome
